Organism: Homo sapiens
Source: Harmonizome dataset GAD Gene-Disease Associations
Association: gene-disease associations curated from genetic association studies
Measurement: genetic association by data aggregation from genome-wide association and other genetic association studies

Genes (126):
CDA MGMT GSTP1 IL1RN ITGB2 FAS ITGB3 SH3GL2 TGFB1 DPYD FSTL5 CCR1 NFKB1 XRCC1 CD80 HNF1B MPO MMP9 MLH1 ERCC1 ERCC2 PPP1R13L VEGFA ATM CAPN6
HP MDM4 ERCC4 MSH2 IL16 PTGS2 MMP7 ALDH1A1 TNFSF13B POLR1G TP53 CYP2B6 XRCC2 NBN CASP8 PTEN CDKN2A SLC6A4 CD86 ABCB1 FCGR2A IL13 BLM RMI1 APEX1
HFE APOE LTA IL10 TNFRSF10A TNF ITPA POLI ALDH3A1 IL2 F5 MGAT4A GPX1 CYP2C19 ACE CDH1 CTLA4 VDR ACP1 CXCR2 MMP2 MDM2 BRCA1 PCSK9 XPC
CYP2A6 EGF SOCS2 TOP3A IL12B PON1 CCND1 CYP2C9 SLCO1B3 STAT3 ATR FASLG MSH6 F2 SLC29A1 SOD2 UGT1A1 CYP3A5 GSTT1 PIK3R1 CXCL12 MTHFR NCOR2 GSTM1 JAK1
CXCL8 GSTA1 MMP3 PARP1 CYP3A4 RBFOX1 BRCA2 DCK PRDM16 CYP1A1 XRCC3 ABCG2 SOCS5 ERCC5 NAT2 UGT2B10 UGT1A9 XRCC4 STAT1 IKZF2 XPA MEGF11 FADS1 CYP2E1 PPARG
HMGCR

Gene set: Neoplasms
